Organism: Homo sapiens
Source: ChEA3 tissue library, innate immunity
Content: genes co-expressed with the factor in samples of this tissue

Co-expressed genes (300):
RIOK1, ZC3H15, GNL3, NOL11, TCP1, NAA15, NOP58, RRP15, ZNF92, PUM3, ATL2, DDX10, TIMM44, WDR75, DDX21, ABCE1, PRPF39, DCAF13, BRIX1, TGS1, NOLC1, COIL, DHX15, HAUS6, ZNF146,
URB1, BMS1, NPM1, NAE1, LARP4, DNAJC2, DDX50, UBA2, U2SURP, RSL1D1, LSG1, FIP1L1, CCT2, EIF5, EIF3J, ILF2, LRPPRC, PPAT, DDX18, USP7, HNRNPC, UTP20, CCT4, DKC1, RARS2,
METAP2, HSP90AB1, MAK16, SRSF10, NOC3L, WDR3, TARS1, KIAA1586, NOP56, MTREX, EIF2S1, NUP35, TRA2B, RPS6KB1, MPHOSPH10, SMN2, ODC1, CCT6A, POT1, TOMM70, POLR2B, TXLNG, HEATR1, GEMIN5, PPP6R3,
DDX1, CEP95, CSPP1, VIRMA, CCT8, SEH1L, WDR12, PRPF40A, ZNF207, ZNF28, NOL8, CCDC59, HSPD1, STRAP, RINT1, UPF2, NIFK, GSPT1, RNMT, GNL2, SRSF1, DNAAF2, SRSF3, GTF3C3, TAF4B,
ZNF473, BCLAF1, GPATCH1, NUFIP1, DHX36, RSL24D1, URB2, TWNK, SF3A3, NSUN2, SMC4, ZNF391, UTP23, LYAR, TSR1, SUPT16H, TFAM, RBM27, YME1L1, PRMT3, UBAP2, WRN, NOL10, RPIA, METTL16,
EIF2A, RRN3, MIMS1, PAXBP1, PRP4K, THOC1, NAT10, UTP14A, DCAF1, PDCD11, FUBP1, KRR1, CCNT1, CDC5L, NOP14, PSMD12, RIF1, ILF3, SRP54, RPF2, UTP15, SNRNP48, LARP1B, SYNCRIP, ZNF614,
UTP6, RAN, ATF1, TAF2, NOL7, DHX9, BCCIP, COA7, XRCC6, EIF1AX, PDS5A, SBNO1, SNRPB2, DEK, GPATCH4, SIX4, SUB1, ICE1, PCF11, RPL7L1, AHCTF1, STAG1, TDG, GART, EIF3E,
NUP153, USP1, IPO7, THOC2, GTPBP4, AC007919.18, RBM28, NPM1P35, RBMX, NOM1, DDX55, SELENOI, COPS2, SACK1E, CCAR1, SFPQ, VBP1, PAICS, SCAF8, PUS7, ZC3H18, SCML2, ZNF644, SLMAP, MNAT1,
C5orf34, USP16, BAZ1B, UTP4, SUPV3L1, USP10, DNM1L, FARSB, BBS10, SLTM, PA2G4, AIMP1, HSPA8, ZFR, TAF1D, HBS1L, XPO5, PPID, OSBP, RBM18, TAF7, TTF1, FBXW7, ZNF721, CAND1,
EBNA1BP2, MED1, GPATCH11, RPL22L1, PLRG1, CCT5, GAR1, UBE2N, MRPL1, CUL3, ZNF567, SMARCC1, TMEM202, NUP107, NUP160, DDN, CDR2, SENP6, OGFOD1, ZNF830, DNAJC21, FAM133B, MCM8, NKRF, SRP72,
UGDH, RABGGTB, IPO5, SMARCAD1, SETP22, ICE2, EIF5B, PAK1IP1, GTF3C4, SART3, CLPX, ZNF184, TRMT10A, SPDL1, RMND5A, EIF3H, RP11-603J24.9, UAP1, CPSF6, LUC7L2, HNRNPAB, SPART, TCERG1, CSNK2A2, ASCC3,
MRPS30, SGK2, BZW1, MIS12, PPP4R3B, DNTTIP2, THUMPD2, EIF4A3, PAPOLA, GFM1, VEZT, TRIM64EP, CARNMT1, USP14, PPP4R3A, RBM39, SETP16, PIP5K1A, AHSA1, GGPS1, UHRF2, SRPK1, XRCC5, KIF20B, GSTCD

Transcription factor: CEBPZ (CCAAT enhancer binding protein zeta)
